Organism: Mus musculus
Source: Alliance of Genome Resources disease annotations
Evidence codes: IEA electronic annotation

Associated genes (1):
- Tspear (thrombospondin type laminin G domain and EAR repeats): implicated via orthology, IEA based on TSPEAR (Hsa)

Disease: ectodermal dysplasia 14
An ectodermal dysplasia characterized by scalp hypotrichosis and hypodontia that has material basis in homozygous or compound heterozygous mutation in the TSPEAR gene on chromosome 21q22.3.
Identifier: DOID:0111662
Synonyms: ECTD14; ECTN14; ECTODERMAL DYSPLASIA 14, HAIR/TOOTH TYPE WITH OR WITHOUT HYPOHIDROSIS; Ectodermal dysplasia-14 of the hair/tooth type; hypohidrotic/hair/tooth/nail type; TSPEAR-related disorder of tooth and hair follicle morphogenesis
Parent terms: is a autosomal recessive disease; is a ectodermal dysplasia
